Organism: Homo sapiens
Source: MSigDB 2026.2.Hs, GO biological process

Members (105):
- MLXIPL (MLX interacting protein like)
- MID1IP1 (MID1 interacting protein 1)
- CREBL2 (cAMP responsive element binding protein like 2)
- MLST8 (MTOR associated protein MLST8)
- ABHD6 (abhydrolase domain containing 6, acylglycerol lipase)
- DGKH (diacylglycerol kinase eta)
- GPLD1 (glycosylphosphatidylinositol specific phospholipase D1)
- XBP1 (X-box binding protein 1)
- ELOVL5 (ELOVL fatty acid elongase 5)
- HTR2B (5-hydroxytryptamine receptor 2B)
- PTGS2 (prostaglandin-endoperoxide synthase 2)
- SIRT3 (sirtuin 3)
- EDN2 (endothelin 2)
- ENPP7 (ectonucleotide pyrophosphatase/phosphodiesterase 7)
- PLIN5 (perilipin 5)
- FAM120A2P (family with sequence similarity 120A2, pseudogene)
- SCAP (SREBF chaperone)
- PLAA (phospholipase A2 activating protein)
- MC2R (melanocortin 2 receptor)
- HTR2A (5-hydroxytryptamine receptor 2A)
- RAB38 (RAB38, member RAS oncogene family)
- PPARA (peroxisome proliferator activated receptor alpha)
- MIR96 (microRNA 96)
- IL1B (interleukin 1 beta)
- RPTOR (regulatory associated protein of MTOR complex 1)
- MTOR (mechanistic target of rapamycin kinase)
- ABCG1 (ATP binding cassette subfamily G member 1)
- ADM (adrenomedullin)
- CHP1 (calcineurin like EF-hand protein 1)
- BMP6 (bone morphogenetic protein 6)
- CGA (glycoprotein hormones, alpha polypeptide)
- APOC2 (apolipoprotein C2)
- SREBF1 (sterol regulatory element binding transcription factor 1)
- AVP (arginine vasopressin)
- AVPR1A (arginine vasopressin receptor 1A)
- KPNB1 (karyopherin subunit beta 1)
- MIR182 (microRNA 182)
- FABP3 (fatty acid binding protein 3)
- POMC (proopiomelanocortin)
- SLC27A1 (solute carrier family 27 member 1)
- INS (insulin)
- FAM120A (family with sequence similarity 120 member A)
- APOA5 (apolipoprotein A5)
- STARD4 (StAR related lipid transfer domain containing 4)
- PITPNM2 (phosphatidylinositol transfer protein membrane associated 2)
- TNF (tumor necrosis factor)
- SIRT4 (sirtuin 4)
- CD74 (CD74 molecule)
- SPHK2 (sphingosine kinase 2)
- CTDNEP1 (CTD nuclear envelope phosphatase 1)
- RDH10 (retinol dehydrogenase 10)
- PRKCD (protein kinase C delta)
- PRKAA1 (protein kinase AMP-activated catalytic subunit alpha 1)
- PRKACA (protein kinase cAMP-activated catalytic subunit alpha)
- PITPNM1 (phosphatidylinositol transfer protein membrane associated 1)
- PLA2G3 (phospholipase A2 group III)
- LDLR (low density lipoprotein receptor)
- DGAT2 (diacylglycerol O-acyltransferase 2)
- IFNG (interferon gamma)
- GPIHBP1 (glycosylphosphatidylinositol anchored high density lipoprotein binding protein 1)
- DAB2 (DAB adaptor protein 2)
- CAPN2 (calpain 2)
- PLCH2 (phospholipase C eta 2)
- LPGAT1 (lysophosphatidylglycerol acyltransferase 1)
- HSD17B13 (hydroxysteroid 17-beta dehydrogenase 13)
- PLA2G6 (phospholipase A2 group VI)
- ZBTB20 (zinc finger and BTB domain containing 20)
- ACSL3 (acyl-CoA synthetase long chain family member 3)
- ABCD1 (ATP binding cassette subfamily D member 1)
- SREBF2 (sterol regulatory element binding transcription factor 2)
- CYP7A1 (cytochrome P450 family 7 subfamily A member 1)
- NR1H4 (nuclear receptor subfamily 1 group H member 4)
- SCARB1 (scavenger receptor class B member 1)
- CNEP1R1 (CTD nuclear envelope phosphatase 1 regulatory subunit 1)
- CREB1 (cAMP responsive element binding protein 1)
- STAR (steroidogenic acute regulatory protein)
- NR1H2 (nuclear receptor subfamily 1 group H member 2)
- ABCG4 (ATP binding cassette subfamily G member 4)
- APOE (apolipoprotein E)
- SIRT2 (sirtuin 2)
- EDN1 (endothelin 1)
- NR1D1 (nuclear receptor subfamily 1 group D member 1)
- MAPK1 (mitogen-activated protein kinase 1)
- PCK1 (phosphoenolpyruvate carboxykinase 1)
- SLC45A3 (solute carrier family 45 member 3)
- NR5A2 (nuclear receptor subfamily 5 group A member 2)
- GNAI1 (G protein subunit alpha i1)
- FSHB (follicle stimulating hormone subunit beta)
- HTR2C (5-hydroxytryptamine receptor 2C)
- MIR29B1 (microRNA 29b-1)
- POR (cytochrome p450 oxidoreductase)
- NR1H3 (nuclear receptor subfamily 1 group H member 3)
- APOA4 (apolipoprotein A4)
- PAQR3 (progestin and adipoQ receptor family member 3)
- KAT5 (lysine acetyltransferase 5)
- ABCD2 (ATP binding cassette subfamily D member 2)
- MBTPS2 (membrane bound transcription factor peptidase, site 2)
- FGF1 (fibroblast growth factor 1)
- AKT1 (AKT serine/threonine kinase 1)
- SRSF1 (serine and arginine rich splicing factor 1)
- SORBS1 (sorbin and SH3 domain containing 1)
- KAT2B (lysine acetyltransferase 2B)
- MFSD2A (MFSD2 lysolipid transporter A, lysophospholipid)
- QKI (QKI, KH domain containing RNA binding)
- WNT4 (Wnt family member 4)

Gene list: GOBP_POSITIVE_REGULATION_OF_LIPID_BIOSYNTHETIC_PROCESS
positive regulation of lipid biosynthetic process
Exact source: GO:0046889
